Breast_Laere08_263genes
Homo sapiens, GeneSigDB

Supplementary Table S1. set of 263 probes  corresponding to 205 unique genes

Tissue: Breast
Study organism: Human
Platform: affy_U133Plus2
Source paper: PMID 19010862, TableS11

Genes (205):
IGHV4-61, VAV3, SOWAHC, SKP2, ACY1, RP11-20F24.4, CYP4X1, CYBB, KIAA0319L, GATA3, ACVRL1, CELSR1, WDR19, RALGAPA1, CCND1, FBXL16, ARFGEF3, SLC39A6, THSD4, ELAPOR1, MARVELD2, TAPT1, TFF3, STC2, ERBB3,
GLI3, CD2, IFT88, FSIP1, PITPNC1, GAL3ST4, C1orf162, CIRBP, CXCL10, REEP6, SNORA11, ANKRD30A, CORO1A, ADD1, TCEAL3, MSI2, NIPAL3, AFF3, CELSR2, DCPH1, NEBL, EPSTI1, MUC1, NHSL3, CA12,
CDS1, CCDC74A, MYO5C, PTPRF, ELOVL2, DNAJC12, OCLN, CALHM6, MIGA1, NUDT12, ITPR1, CYB5R1, CD53, SKP1, KLHDC9, PLEK, QDPR, MAP9, ADCY6, TCEA2, LY96, LCP2, BSPRY, IGHM, S100A9,
CPEB2, ALDH6A1, CTSF, OVOL2, CTSS, MYLIP, TRBC2, RNASE4, COTL1, POMGNT1, ENPP5, DBF4, S100A8, CDC50B, LZTFL1, SAMSN1, CSAD, IRF6, BCAR3, P4HTM, NUBPL, WFS1, BHLHE40, SYT13, ZG16B,
TCEA3, TBC1D9, MAP7, LGALS9, C1QA, KIAA0040, RPS23, CD48, SUSD3, ZNF264, FYB1, PPP1R3C, FPR3, GSTM3, IVD, TMEM125, ADCY7, CD163, FGD3, KAZN, MYB, GREB1, UCP2, RARRES1, CFLAR,
NAT1, RETREG1, C1QB, TBX3, ALYREF, ACADSB, AC040173.1, AE000661.28, CXCL9, DNAJC16, LYN, ABAT, SLC7A8, EML2, NME3, IL10RA, GFRA1, CPVL, MS4A4A, IGLV3-25, SCNN1A, LYZ, TTC39A, HMGA1, TFAP2A,
ANXA9, CASZ1, GIMAP4, RALA, TMC4, IGLV1-47, HOOK1, MAST4, CSTA, PHOSPHO2, PRLR, ZFTRAF1, EFHC1, FLNB, BBS1, APBB2, DNALI1, AP1M2, RASSF4, AMD1, REEP1, ROGDI, MALAT1, CAP2, SYBU,
AGTR2, CCL5, NOSTRIN, ADCYAP1R1, RASEF, AKR7A3, MLPH, ESR1, IL6ST, KDM4B, SLC44A4, IRX5, RP11-9E13.2, PTPRC, SPOPL, DACH1, MS4A6A, TRPS1, PRSS1, IRS1, MACIR, SMIM14, RERG, BCL2, C4B,
CTSC, AGR3, FAM110C, ACVR1, TNFSF13B
